# cell part morphogenesis

Organism: Mus musculus
Source: miEAA, miRPathDB GO Biological process mature

microRNAs (7):
mmu-miR-1949, mmu-miR-27a-5p, mmu-miR-378b, mmu-miR-206-3p, mmu-miR-142a-5p, mmu-miR-151-3p, mmu-miR-463-3p
